Transcription factor: PAX1 (paired box 1)
Species: Homo sapiens
Database: ChEA3 tissue library, ovary
Content: genes co-expressed with the factor in samples of this tissue

Co-expressed genes (300):
PAICSP4, RP11-375N9.2, RP11-419C19.3, RP11-477L16.2, C16orf90, RPL7P42, RPS12P28, ATF4P1, ATF4P2, AC097721.1, PHOX2B, HSPD1P6, RPL23AP52, RP11-552F3.12, RP5-916O11.3, SDHCP2, RNASE7, KRT18P61, TULP1, RP11-325E14.2, UBE2L5, RP11-178C3.6, ZNF579, RPL18AP16, CTC-260E6.12,
SP7, AC107982.4, RP11-367E12.4, HMGB4, ANP32BP3, ADAM5, HSFY1, TMED10P1, ATP5MC2P4, VDAC1P2, RP11-603J24.7, CAAP1, RP11-428O23.1, THEM5, RP11-281O15.2, P2RY14, SPATA46, RP11-11M20.2, ZMYND12, RP5-1166A24.1, VIT, SMPX, FXNP2, ANXA2P2, RP11-805F19.4,
RP11-12A20.10, ZNF428, RP11-1275J23.3, SGF29, CTD-2647E9.1, SIGLEC16, OR2D3, RP11-9E13.4, CTD-2179L22.1, RPS3P7, CPNE9, RP13-93L13.2, OR1AA1P, SRRM1P3, RP11-81B10.2, RP11-747H12.5, RNF148, SERBP1P3, FAM204BP, RP11-403F21.4, RP11-235P11.1, RP11-69M1.4, RPL6P25, ZNF492, ZNF585A,
ZFP90, GTF2IP1, C22orf46P, PIK3IP1, IGHV5-78, RP11-117N2.2, HPGDS, RP11-114H24.4, RP5-1092L12.2, ST13P3, PCDH12, UHRF2P1, ZNF883, IGHV3-42, ESYT3, RP11-846F4.6, OR1J1, HNRNPRP1, TEN1-CDK3, SENP2, ACTL6B, KRT8P33, RGR, CBX3P9, NFKBID,
SOCS5P4, RP11-159H10.1, PCDHB10, CTD-2501B8.1, SH3GL1P2, SETBP1, RPS2P32, INPP5K, CTD-2207O23.12, RAB42, RP13-130D24.1, GPR63, RPS3AP35, ITGA10, RORB, KIF9, OR51R1P, RP11-460G11.2, ALPK1, RP11-462D18.2, GAB2, RPL29P33, RP11-510I6.2, TMEM106A, LL0XNC01-131B10.2,
RP11-49I11.2, TRMT11, AP3S2, RP11-142C4.5, RPL23AP30, GP1BB, AP000687.1, AACS, CABP7, C21orf58, RP11-492I2.1, KRT18P24, SMIM21, BCLAF1, ABCB10P3, AC073135.8, CICP6, ARL10, RP11-438J1.1, BMI1, KRT8P32, RP3-337H4.6, CTD-2014B16.1, LL0XNC01-116E7.1, RP11-29H23.5,
SYT17, CTLA4, PRSS35, AC110299.5, OPRK1, RP11-526D8.11, CFAP107, MAML1, ING2, TRIM45, HAUS6P3, RPL23AP82, SPDYA, NAT10, SHLD1, TFDP2, RPS3AP33, PCDH11Y, FAM135B, MYLKP1, RP11-195E2.1, CYP2T1P, CTC-329H14.1, RP11-489M13.1, GPR82,
UVRAG, VSIG10L, MYH3, EMSY, SULT1A1, MT1A, HMGB2P1, TSLIG3C, PRRG4, IMMP1L, ALDH1L2, FSTL4, MED15P9, NBPF2P, RP11-571F15.2, CTD-2270N23.1, ATL1, PRND, SYT6, UBOX5, NAPEPLD, BAG4, RAP1BP1, AC016894.1, SQOR,
NRBF2P5, RP11-430L17.1, KRT8P2, RP11-57B24.1, SH3PXD2A, ODAPH, BTK, RP11-264F23.1, CACNG5, DAQB-331I12.15, SURF2, ZNF969P, PRDX3P1, SLC25A28, RP11-471B18.1, RSL24D1P1, CSRNP2, DCAF16, SERPINA10, ZNF718, RUNX1T1, CFAP70, TIPE3, RP11-484L7.1, GS1-114I9.3,
PSG3, IGHV3OR16-15, EIF4A1P7, JARID2, CHGB, GM2A, RP4-714D9.4, KCNMB2, LURAP1, SNX29P2, RP4-539M6.19, THOC6, RP11-486G15.1, RP3-382I10.3, ZNF239, TIAL1, MSH6, CHMP7, FAM90A20, ADAMTS7P1, RP11-154D6.2, EPM2A, RP11-166B2.1, PPIL3, MS4A10,
CD40LG, PKP1, LA16C-431H6.6, RP11-781E19.1, CDK11A, RP11-1396O13.2, SLC15A1, MTND6P4, GPATCH2L, SPAAR, AC010150.1, PCBP3, RSPH9, PYROXD2, KRT18P38, PYCR2, TUBB6, TRIM21, CTB-102L5.4, DTX3, ABC13-47656900H15.1, PCDHGA5, POLR3D, SPATA1, RP11-290L1.4,
RP3-354N19.3, NUP42, RP11-465B22.3, AKAP5, UNC80, ZP3, SYN1, SS18L2, MTND4LP30, IL12RB1, LYG1, SKOR2, KIAA0408, ACSM6, KNTC1, ADGRF3, UBE2J2, DAOA, NPM1P24, R3HCC1, CEACAMP1, RP11-435F17.3, RPL12P16, AC005740.4, CCDC39
